# Apert syndrome

Organism: Homo sapiens
Source: Enrichr library Rare Diseases GeneRIF ARCHS4 Predictions
Set type: genes associated with a disease
Resource: https://www.ncbi.nlm.nih.gov/gene/about-generif

Genes (200):
COL12A1, GPX8, SERPINH1, CKAP4, EFEMP2, HEG1, FSTL1, AMOTL1, TIMP2, COL4A2, CTIF, PDGFRB, COL6A1, PTPRS, COL5A1, FRMD6, MAP4, TNC, SHC1, MFGE8, CALU, SLIT3, MRGPRF, NID1, ECE1,
DCHS1, SFRP1, SLC39A7, EVC, CTNNA1, ANGPTL2, CHST3, CCN2, ADAMTS12, VEGFC, CREB3L1, LAMB2, ARHGEF17, MYO1C, MMP2, PAMR1, ITGBL1, LTBP2, RECK, SLC12A4, FERMT2, EXT1, ITGB1, CCN1, MARVELD1,
HTRA1, GNB1, IGFBP4, EMILIN1, TPM4, FN1, P3H3, ABL1, TEAD3, GAS6, ADAMTS2, DKK3, COL16A1, DAG1, LTBP1, MYL9, SH3BP4, LAMB1, ITGB5, TTYH3, WNT5B, ZC3H7B, APP, SCARA3, DYNC1H1,
DBN1, GAS1, PRRX1, KIRREL1, PXDN, MMP14, CAVIN1, NCKAP1, SEC61A1, MYO1B, ARHGAP35, LPAR1, NLGN2, YAP1, PTK7, NIBAN2, NFATC4, EPB41L2, TEAD1, MXRA5, CCND1, FBN1, PARVA, TEAD2, SH3PXD2A,
CCDC80, GPR176, DOCK1, DDR2, EHD2, CRIM1, SPARC, RAB11FIP5, RAI14, GPC1, ADAMTS7, TAGLN, BCAR1, SEPTIN10, JCAD, COL1A2, ATN1, NDST1, SYDE1, FZD2, SCARF2, SEPTIN11, CD248, PLOD1, TRAM2,
CDC42BPB, SELENON, CLMP, NID2, ADGRA2, MXRA8, VIM, PCDHGB5, POFUT2, FZD7, FBLN5, LRP1, MPRIP, FKBP9, COL1A1, GANAB, HDLBP, MYOF, TENM3, KANK2, PCOLCE, ADAM33, LAMC1, MRC2, LOX,
FKBP10, ADGRL2, THY1, TWIST2, ANTXR1, CYTH3, LAMA4, FGFR1, VASN, SSC5D, FBLN2, FAM168B, STC2, FLNA, LOXL2, CALD1, COL6A3, GNG12, AFAP1, MXRA7, TSPAN9, WWC2, RCN1, CDH11, COL18A1,
ACTN1, GPR107, SKI, SH3PXD2B, LLGL1, LOXL1, VCL, ZCCHC24, THBS1, SASH1, CRTAP, CNOT12, SNX33, TRIO, PLXNA1, NOTCH2, NFE2L1, COL5A2, ADAM9, RCN3, PRRX2, CLIC4, COL6A2, TMEM184B, ATP2B4
